Organism: Candida albicans SC5314
Source: Gene Ontology annotations
Aspect: molecular function
Evidence codes: IEA electronic annotation

Genes annotated directly (1):
- LYS4: enables, IEA

GO term: homoaconitate hydratase activity
Catalysis of the reaction: (-)-homoisocitrate = cis-homoaconitate + H2O.
Identifier: GO:0004409
Parent terms: is a hydro-lyase activity
